laminin binding
Homo sapiens, Gene Ontology annotations

Binding to a laminin, a major glycoprotein constituent of the basement membrane of cells.

Identifier: GO:0043236
Parent terms: is a protein binding; is a extracellular matrix binding
Child terms with annotated genes: laminin-1 binding (6)
Aspect: molecular function
Evidence codes: IBA biological aspect of ancestor; IDA direct assay; IEA electronic annotation; IMP mutant phenotype; IPI physical interaction; ISS sequence or structural similarity; TAS traceable author statement

Genes annotated directly (15):
- NID1 (nidogen 1): enables, IDA PMID:22952693; IEA
- ADAM9 (ADAM metallopeptidase domain 9): enables, IMP PMID:15361064
- LGALS3 (galectin 3): enables, IDA PMID:2402511; IBA
- LGALS1 (galectin 1): enables, IBA
- ITGB1 (integrin subunit beta 1): contributes to, IBA; IEA
- CTSS (cathepsin S): enables, IDA PMID:22952693
- PLEKHA2 (pleckstrin homology domain containing A2): enables, IMP PMID:19786618
- ADGRG6 (adhesion G protein-coupled receptor G6): enables, ISS; IBA
- THBS1 (thrombospondin 1): enables, IDA PMID:6693501
- GPC1 (glypican 1): enables, ISS; IEA
- AGRN (agrin): enables, TAS PMID:9652404; IEA
- BCAM (basal cell adhesion molecule (Lutheran blood group)): enables, IMP PMID:16236823
- ACHE (acetylcholinesterase (Yt blood group)): enables, IDA PMID:12524166; IEA
- LRRC15 (leucine rich repeat containing 15): enables, IDA PMID:16098915
- SSC5D (scavenger receptor cysteine rich family member with 5 domains): enables, ISS; IEA

Genes annotated directly: enables, IEA (6):
DAG1 ITGA2 LYPD3 RPSA RPSA2 TINAGL1

Complexes and other annotated entities (1):
- Galectin-1 complex: enables, IPI PMID:1386213

Further genes annotated to more specific terms (4):
- LACRT (lacritin)
- PXDN (peroxidasin)
- SHH (sonic hedgehog signaling molecule)
- SLIT2 (slit guidance ligand 2)
